Compound: oxybutynin
Species: Homo sapiens
Database: DSigDB
Evidence: approved drug, ChEMBL activity

Targets (2):
- CYP2D6 (cytochrome P450 family 2 subfamily D member 6 (gene/pseudogene))
- CYP3A4 (cytochrome P450 family 3 subfamily A member 4)
